# femur pre-cartilage condensation

Organism: Mus musculus
Source: Alliance of Genome Resources curated wild-type expression
Aspect: anatomical structure

Genes expressed here (11):
- Bicc1 (BicC family RNA binding protein 1): (TS20, RNA in situ) PMID:11231089
- Runx1 (runt related transcription factor 1): (TS20, RNA in situ) PMID:7647375
- Ccn2 (cellular communication network factor 2): (TS20, RNA in situ) PMID:15981023
- Fgf18 (fibroblast growth factor 18): (TS20, knock-in reporter) PMID:31290205; (TS20, RNA in situ) PMID:31290205
- Trps1 (transcriptional repressor GATA binding 1): (TS20, RNA in situ) PMID:11285235
- Fgfr2 (fibroblast growth factor receptor 2): (TS20, RNA in situ) PMID:1667382
- Clec10a (C-type lectin domain family 10, member A): (TS20, immunohistochemistry) PMID:9613827
- Col2a1 (collagen, type II, alpha 1): (TS20, RNA in situ) PMID:9232594; (TS20, RNA in situ) PMID:19014360
- Fgfr1 (fibroblast growth factor receptor 1): (TS20, RNA in situ) PMID:1667382
- Foxc1 (forkhead box C1): (TS20, RNA in situ) PMID:9545561
- P3h1 (prolyl 3-hydroxylase 1): (TS20, RNA in situ) PMID:18798549; (TS20, RNA in situ) PMID:19272164

Identifier: EMAPA:17502
Parent terms: is a hindlimb pre-cartilage condensation; part of upper leg mesenchyme
